Organism: Homo sapiens
Source: miEAA, NPInter mature

microRNAs (3):
hsa-miR-299-3p hsa-miR-31-5p hsa-miR-542-3p

microRNA set: DUSP28
